Gene list: chylomicron remnant
Species: Homo sapiens
Database: Harmonizome dataset COMPARTMENTS Text-mining Protein Localization Evidence Scores
Description: A lipoprotein particle that is derived from a mature chylomicron particle by the removal of triglycerides from the chylomicron core by lipoprotein lipase and the subsequent loss of surface components. It characteristically contains apolipoprotein E (APOE) and is cleared from the blood by the liver. (Gene Ontology, GO_0034360)
Set type: cellular component
Association: protein-cellular component associations from automated text-mining of biomedical literature
Measurement: association by text-mining

Genes (46):
APOE LPL APOB MYDGF LDLR LPA LTF LCAT APOC3 CETP IRF6 APOA1 INS HMGCR LIPC LSR APOC2 SDC2 ALB CYP27A1 SCARB1 F7 WRAP73 LMF1 NPC1L1
APOA2 SOAT2 CES1 GML HMGA2 PLG PRKCD APOC1 PNLIP GPIHBP1 VLDLR LRP2 GC STAB1 TIAL1 PLTP COG2 SPINK5 SCARF1 CCL2 CHL1
